Organism: Mus musculus
Source: UniBind robust binding sites (part 2 of 2)
Method: ChIP-seq peaks with a well-placed motif match, within 1000 bases of a transcription start site; from most of the collection's experiments

Genes with a site, most supported first, continued:
Xpnpep1, Gm30381, Mxi1, Smndc1, ENSMUSG00000117768, Dusp5, Gm50394, Smc3, Gm50402, Shoc2, Bbip1, Adra2a, ENSMUSG00000099746, Gm50135, Gm31912, Gm17197, Ablim1, 4930449E18Rik, Fhip2a, B230217O12Rik, Gm50271, Mir3086, Eno4, ENSMUSG00000053117, Nanos1,
Prdx3, Csf2ra, Rpp38, Acbd7, Suv39h2, Frmd4a, ENSMUSG00000086018, Atp5f1c, Kin, Pfkfb3, ENSMUSG00000103542, St8sia6, Cacnb2, A930004D18Rik, Skida1, ENSMUSG00000086340, Mllt10, ENSMUSG00000081139, 4930426L09Rik, Pip4k2a, Otud1, Arhgap21, Gm13375, Acbd5, Yme1l1,
Mastl, Tubb4b, Grin1, Sapcd2, Npdc1, C8g, Fbxw5, Phpt1, Lcn11, Snapc4, Med22, Rpl7a, Adamtsl2, Gm25541, Gm13421, Rxra, Tsc1, Ak8, Spaca9, Ddx31, Gtf3c4, Med27, Rapgef1, Cercam, Zdhhc12,
Crat, Ptpa, Cstad, ENSMUSG00000075416, Tor1b, Tor1a, Fnbp1, Gpr107, D330023K18Rik, Ncs1, Gm13442, Pomt1, ENSMUSG00000086216, Golga2, Swi5, Mir3154, Mir199b, Ciz1, Ptges2, Slc25a25, St6galnac6, Gm13537, ENSMUSG00000085463, Nron, ENSMUSG00000089596,
Gm38389, ENSMUSG00000084908, Pbx3, Rabepk, Gm13448, Phf19, Ggta1, Gm35202, Dab2ip, Gm13446, 9030204H09Rik, ENSMUSG00000106994, Ttll11, Ptgs1, Pdcl, Strbp, Gm27197, Nr5a1, ENSMUSG00000085201, Nr6a1, Wdr38, ENSMUSG00000085755, Arpc5l, Ppp6c, Mir5129,
Zeb2, Zeb2os, ENSMUSG00000098566, Orc4, Mbd5, Kif5c, Gm13525, Lypd6, Rnd3, Cacnb4, Arl6ip6, Prpf40a, Nr4a2, Galnt5, Pkp4, Ccdc148, Dapl1, Marchf7, Gm13571, Gm13580, Tank, Grb14, Scn2a, Scn1a, Gm13629,
Lrp2, Bbs5, Ppig, Myo3b, Gm13633, Metap1d, Dlx2, Pdk1, Gm13746, ENSMUSG00000088302, Cdca7, 6430710C18Rik, Chn1, Atf2, Atp5mc3, Lnpk, ENSMUSG00000087205, Hoxd10, ENSMUSG00000104570, Hoxd8, ENSMUSG00000052371, Hoxd3, Hoxd4, Haglr, ENSMUSG00000085015,
Hnrnpa3, Gm24574, ENSMUSG00000086813, Prkra, Zfp385b, Gm13661, Itprid2, Frzb, Gm13684, Med19, Tmx2, Gm28635, Zdhhc5, Serping1, Ube2l6, Or5aq7, Fnbp4, Mtch2, Nr1h3, Ddb2, Lrp4, Arhgap1, Zfp408, Ambra1, Creb3l1,
Mir7221, Tspan18, Gm13889, Rag2, Iftap, Fjx1, Cat, Gm13996, Cstf3, ENSMUSG00000098946, ENSMUSG00000099166, ENSMUSG00000099243, Wt1, Wt1os, ENSMUSG00000098459, Pax6, Dnajc24, ENSMUSG00000074981, BB218582, Mpped2, Bdnf, Lin7c, Lgr4, Fibin, Slc12a6,
ENSMUSG00000096764, Fmn1, ENSMUSG00000085448, Arhgap11a, 3110099E03Rik, Meis2, G630016G05Rik, ENSMUSG00000086328, ENSMUSG00000103562, ENSMUSG00000086462, Tmco5a, D330050G23Rik, ENSMUSG00000099470, Eif2ak4, Bmf, Bub1b, Rad51, Rmdn3, Vps18, Nusap1, Oip5, Ndufaf1, Rpap1, Tmem87a, Ganc,
Snap23, Haus2, Lrrc57, Ubr1, Tmem62, ENSMUSG00000105465, Ckmt1, Serf2, Mfap1b, Gm14020, Frmd5, Ctdspl2, Mageb3, B2m, Dut, Fbn1, ENSMUSG00000053615, Cops2, Galk2, Itpripl1, Snrnp200, 1810024B03Rik, Stard7, ENSMUSG00000103957, Astl,
Anapc1, Mertk, Zc3h8, Zc3h6, Gm10762, Chchd5, Slc20a1, Gm56350, Ckap2l, Gm14023, Ptpra, Oxt, Adissp, ENSMUSG00000087405, Ap5s1, Gm14052, Tmem230, Pcna, ENSMUSG00000087377, Prokr2, Gpcpd1, Gm14099, Crls1, Gm14104, Plcb4,
Jag1, Ndufaf5, Esf1, Macrod2, Gm11673, Rrbp1, Snx5, Mgme1, Zfp133-ps, Rbbp9, Slc24a3, Gm14092, ENSMUSG00000001768, ENSMUSG00000089316, Gzf1, Napb, Zfp120, Nanp, Srxn1, Csnk2a1, Defb26, Defb28, Defb29, ENSMUSG00000084935, Defb19,
Defb25, Mcts2, Bcl2l1, Tm9sf4, Kif3b, Efcab8, Actl10, E2f1, ENSMUSG00000085483, Ahcy, ENSMUSG00000109877, Ncoa6, Acss2, Gss, ENSMUSG00000085010, Mmp24os1, Cep250, Cnbd2, Scand1, Ndrg3, Dsn1, Mtcl2, Samhd1, Rbl1, Blcap,
2010009K17Rik, Lbp, Sack1d, Dhx35, ENSMUSG00000104628, 9130015L21Rik, Mafb, Ttpal, Pkig, Kcns1, A730032A03Rik, Wfdc5, Dbndd2, Ube2c, ENSMUSG00000086453, Pcif1, Ncoa5, Elmo2, Trp53rka, Zmynd8, Trp53rkb, Ddx27, Rnf114, Gm11475, ENSMUSG00000085914,
Gm20431, Peds1, Gm14321, ENSMUSG00000087684, Adnp, Kcng1, Nfatc2, ENSMUSG00000080415, Tshz2, Dok5, Rae1, Pmepa1, Pmepa1os, Stx16, Gnas, Nelfcd, ENSMUSG00000078872, Phactr3, Taf4, 4921531C22Rik, Lsm14b, Cables2, Mrgbp, Nkain4, Gm14341,
Abhd16b, Zfp512b, Pex2, Zbtb10, Gm16337, Fabp5, Impa1, Lrrcc1, Ca2, Armc1, ENSMUSG00000048106, Hltf, Fndc3b, Pld1, Mecom, ENSMUSG00000085702, Mynn, ENSMUSG00000097786, Phc3, Pex5l, Dnajc19, Mir1897, Fgf2, Fat4, ENSMUSG00000086181,
Plk4, Abhd18, 6430590A07Rik, Larp1b, Jade1, ENSMUSG00000103843, Pcdh18, ENSMUSG00000074603, Maml3, Foxo1, Gm20402, Cog6, Lhfpl6, Gm42901, Trpc4, Ccdc169, Dclk1, Mab21l1, Gm26671, ENSMUSG00000088570, Mindy4b-ps, Med12l, Mbnl1, ENSMUSG00000103502, Slc33a1,
Gmps, Kcnab1, Ssr3, Mir8120, Shox2, Rsrc1, Lxn, Schip1, Ppm1l, Nmd3, Sptssb, Gm8625, Fstl5, Gm43326, Rapgef2, Gask1b, ENSMUSG00000102191, Gria2, Pdgfc, Ctso, Npy2r, Gm10710, Trim2, Fhdc1, Gatb,
ENSMUSG00000085527, Dclk2, Etv3, Etv3l, Lrrc71, Hdgf, Nes, 1700113A16Rik, Cct3, Tsacc, Glmp, Smg5, Mex3a, Ssr2, Fdps, ENSMUSG00000105204, Entrep3, Krtcap2, Trim46, Efna1, Cks1b, Shc1, Pmvk, Kcnn3, Hax1,
Gm19710, Rab13, Crtc2, Gatad2b, Slc27a3, Npr1, Sprr2j-ps, Sprr2k, Sprr1a, Tchhl1, Them4, Tdrkh, ENSMUSG00000097515, Gm42463, Riiad1, Pogz, Zfp687, ENSMUSG00000085956, Vps72, Lysmd1, Scnm1, Tnfaip8l2, Cdc42se1, Mllt11, Setdb1,
Ensa, Adamtsl4, Rprd2, Aph1a, Mtmr11, H2bc21, Rnf115, Polr3c, Gja8, Acp6, Bcl9, Gm42819, Hmgcs2, Phgdh, ENSMUSG00000085121, Gm22341, Csde1, Nras, Olfml3, Rsbn1, Phtf1, Phtf1os, Mov10, Wnt2b, ENSMUSG00000074344,
Dram2, Cept1, Or11i1, Csf1, ENSMUSG00000089664, Gnai3, Cyb561d1, Gm43099, Celsr2, Cfap276, Elapor1, ENSMUSG00000088185, Gm43435, Ntng1, Rnpc3, S1pr1, Gm9889, Dph5, A930005H10Rik, Extl2, Slc30a7, ENSMUSG00000104607, Gm29151, Gm22361, Slc72a1,
Slc35a3, ENSMUSG00000097311, Ptbp2, Rwdd3, Gm43607, Abcd3, Usp53, Prss12, ENSMUSG00000105784, Tram1l1, Ndst4, Camk2d, Ank2, Gm42974, Gm42973, Larp7, Zgrf1, Fam241a, ENSMUSG00000074237, Elovl6, Mcub, Rpl34, Gm42997, Gm36520, Hadh,
Dkk2, Mir1895, ENSMUSG00000097911, ENSMUSG00000097031, Tacr3, Cisd2, Gm43430, Nfkb1, 4933401H06Rik, Ppp3ca, Gm567, Ddit4l, Gm5105, Trmt10a, Mttp, 0610031O16Rik, Adh1, Adh5, Eif4e, Mir1956, Gm43723, Tspan5, Gm32693, Unc5c, ENSMUSG00000089737,
Bmpr1b, Gbp7, Gm43614, Lmo4, Col24a1, Znhit6, Ddah1, Bcl10, Mcoln2, Ssx2ip, Rpf1, Adgrl2, ENSMUSG00000106515, Fubp1, Dnajb4, Nexn, Msh4, Ankrd13c, Wls, Tmem68, Tgs1, Ubxn2b, Sdcbp, ENSMUSG00000085558, Cfap418,
Plekhf2, ENSMUSG00000086103, Gm11833, Gem, Slc26a7, Tmem64, Ripk2, Parail, Mmp16, ENSMUSG00000086071, Atp6v0d2, Nkain3, Pnisr, Faxc, Ndufaf4, Gm11915, ENSMUSG00000087316, Bach2, Cnr1, Akirin2, Aco1, Aptx, Nfx1, Nol6, Ubap2,
Dcaf12, Myorg, Fam219a, Dnai1, Sigmar1, Dnajb5, Unc13b, Atp8b5, Cimip2b, Cd72, ENSMUSG00000087142, Tpm2, Tln1, Creb3, Reck, Zcchc7, Zbtb5, 1700055D18Rik, Dcaf10, Slc25a51, ENSMUSG00000088892, Gm22055, Gm12411, Gm12408, ENSMUSG00000085876,
ENSMUSG00000083685, Stra6l, Nans, Gm22247, Nr4a3, Plppr1, Abca1, ENSMUSG00000087614, Txn1, Svep1, Gm12578, Ecpas, Ugcg, Ptbp3, ENSMUSG00000046145, Snx30, Slc31a2, ENSMUSG00000096713, Slc31a1, Fkbp15, Mir455, Tnfsf15, Tnc, Gm25480, Tle1,
Gm11485, Dmac1, Mpdz, Frem1, Gm24884, Gm11414, Gm25899, Gm26968, Gm12421, ENSMUSG00000086413, Mllt3, Gm12631, Focad, Mtap, Elavl2, Caap1, Mysm1, ENSMUSG00000086251, Junos, Hook1, 9530080O11Rik, ENSMUSG00000085710, I0C0044D17Rik, Usp1, Gm12681,
Atg4c, ENSMUSG00000070891, Cachd1, Sgip1, Plpp3, Gm12722, Acot11, Tmem59, Tceanc2, 4933424M12Rik, Lrp8, Lrp8os3, Magoh, Czib, Cpt2, Coa7, Txndc12, Btf3l4, Rnf11, Faf1, Elavl4, Gm12830, Foxd2, Foxd2os, Cmpk1,
Stil, Cyp4x1, Cyp4x1os, Efcab14, Nsun4, ENSMUSG00000028698, Tmem69, Ccdc163, Mmachc, Tesk2, Mutyh, Toe1, Kif2c, ENSMUSG00000094405, Rnf220, Ipo13, Kdm4a, Hyi, Ebna1bp2, Cfap57, Gm12868, Zfp691, P3h1, AU022252, Ybx1,
Gm37817, Foxj3, Frg2f1, Guca2b, Gm8439, Cited4, Exo5, Cap1, Bmp8a, Ndufs5, Mycbp, 1700021L23Rik, 4933407E24Rik, Cdca8, Airim, Gnl2, 2610028E06Rik, Eva1b, Thrap3, Zmym4, Phc2, A3galt2, Zfp362, Azin2, Yars1,
S100pbp, Nhsl3, Zbtb8a, Bsdc1, Hdac1, Kpna6, Hcrtr1, Serinc2, Fabp3, ENSMUSG00000073752, Sdc3, ENSMUSG00000087451, Epb41, ENSMUSG00000084869, Snora44, ENSMUSG00000064949, Snora16a, ENSMUSG00000080615, ENSMUSG00000105911, Phactr4, Dnajc8, Wasf2, Map3k6, Slc9a1, Mir5122,
Nudc, Nr0b2, Pigv, Arid1a, Rps6ka1, Dhdds, Trim63, Stmn1, Aunip, Syf2, Clic4, Nipal3, Stpg1, Ifnlr1, Fuca1, Hmgcl, Gale, Pithd1, Asap3, Zfp46, Hnrnpr, Epha8, Zbtb40, 1700037C06Rik, Gm13001,
ENSMUSG00000092848, ENSMUSG00000093294, Gm13002, Eif4g3, AB041806, Fam43b, Pla2g2c, Ubxn10, Pla2g2e, Micos10, Capzb, Ubr4, Gm13016, Arhgef10l, Rcc2, Padi3, Gm13031, Mfap2, Crocc, Epha2, Hspb7, Ddi2, Ctrc, Gm13053, Gm13062,
Kazn, Pdpn, Dhrs3, Miip, Fv1, Gm13054, Mad2l2, Gm13206, Srm, Ciroz, Gm15969, Cenps, Pgd, Ube4b, Gm13068, Gm13070, Spsb1, Eno1, Rere, Gm13091, Klhl21, Gm9768, Zbtb48, Plekhg5, Espn,
Acot7, Rpl22, Gm13115, Gm26036, ENSMUSG00000097871, Pank4, Pex10, Rer1, Morn1, Cfap74, Tmem52, Gnb1, Mmp23, Ube2j2, Gm16008, Gatad1, Lrrd1, Cldn12, Dbf4, Slc25a40, Crot, ENSMUSG00000099209, Gm37153, Cacna2d1, ENSMUSG00000096936,
Sema3c, Phtf2, Tmem60, Ptpn12, Fgl2, Reln, Kmt2e, Gm43566, Tomm7, Snhg26, Klhl7, Kcnh2, Abcb8, Asic3, Smarcd3, Rheb, Prkag2, 2900005J15Rik, Dpp6, Paxip1, Rbm33, Lmbr1, ENSMUSG00000097561, Ube3c, Hadha,
Hadhb, Selenoi, Cimip2c, Cenpa, Cad, Zfp513, Nrbp1, Gm9970, Slc4a1ap, Supt7l, Gm43809, Rbks, Babam2, Fam53a, ENSMUSG00000097271, Poln, Haus3, Gm43458, Tnip2, Sh3bp2, Add1, Mir7036b, Nop14, Grk4, Htt,
Mir3097, Gm43791, Dok7, Tbc1d14, Mrfap1, Wfs1, Gm20052, Wdr1, Zfp518b, Gm43806, C1qtnf7, Gm42555, Gm43184, Gm43183, ENSMUSG00000105519, Tapt1, Gm42984, Gm36017, Med28, Gm42767, Ppargc1a, C130083M11Rik, Sod3, 8030423F21Rik, Anapc4,
Rbpj, Gm42482, Tbc1d1, Gm43837, ENSMUSG00000093029, Klf3, Tlr6, Klhl5, ENSMUSG00000087748, Smim14, Gm43552, ENSMUSG00000107195, N4bp2, ENSMUSG00000106978, Chrna9, 9130230L23Rik, Rbm47, Gm26725, 1700126H18Rik, ENSMUSG00000082420, Gm43281, ENSMUSG00000093129, Gabra2, Atp10d, Slain2,
ENSMUSG00000052154, Fryl, Spata18, 1700019F05Rik, Gm43417, Gm15981, Gm15982, Gm15985, Pdgfra, Gm42802, ENSMUSG00000107061, Cracd, ENSMUSG00000103529, Aasdh, ENSMUSG00000085858, Adgrl3, Gm43594, Cenpc1, ENSMUSG00000105013, Rassf6, Ereg, Gm19610, Nup54, Shroom3, ENSMUSG00000089627,
ENSMUSG00000089809, Vamp9, Hnrnpd, Coq2, Arhgap24, Gm15844, 1700016H13Rik, Aff1, Hsd17b11, Nudt9, Gm43545, ENSMUSG00000097877, Zfp326, Dipk1a, Gm9850, Mtf2, Ccdc18, Tmed5, Dr1, Pigg, Gm43081, Gm15446, Ankle2, ENSMUSG00000104970, Fbrsl1,
Gm42596, Pus1, Chek2, Hscb, Gm42778, Gm16019, ENSMUSG00000105376, Tfip11, Srrd, Hps4, Lhfpl7, Mir7230, Sart3, Iscu, Dao, Alkbh2, Ung, ENSMUSG00000086302, Fam222a, Gltp, Tchp, Ankrd13a, 4930515G01Rik, Gm57857, Gm13827,
Pop5, Coq5, Dynll1, ENSMUSG00000086368, Triap1, Gatc, Cox6a1, ENSMUSG00000107288, 4930401G09Rik, Pxn, Rplp0, Bicdl1, Gm13839, Hspb8, Pebp1, Gm37028, ENSMUSG00000085708, Tbx3os1, ENSMUSG00000106825, Drc10, Tpcn1, Rph3a, Gm42930, Rpl6, Gm26205,
Naa25, Mapkapk5, Adam1a, Gm42878, Aldh2, Gm42879, Sh2b3, ENSMUSG00000104872, Cux2, LOC118568726, Tctn1, Pptc7, Fam216a, Gpn3, Anapc7, Atp2a2, Camkk2, Anapc5, Rnf34, Gm43413, Rhof, Gm38102, Cfap251, Gm42651, Clip1,
Gm43797, Kntc1, Rsrc2, Denr, Ccdc62, Hip1r, Ogfod2, ENSMUSG00000085433, Atp6v0a2, Ncor2, Scarb1, Ubc, Gm10382, Dhx37, Gm43752, Fzd10os, Fzd10, Adgrd1, Sfswap, ENSMUSG00000104873, Mmp17, Phkg1, Asl, Kctd7, Tmem248,
Gm6598, Gm43483, Auts2, Gm42885, ENSMUSG00000072573, Limk1, Cldn4, Cldn3, Abhd11, Tbl2, Bcl7b, Baz1b, Nsun5, Hip1, Gm43091, Hspb1, Ywhag, Rasa4, Prkrip1, Cux1, Ift22, 4933404O12Rik, Plod3, Znhit1, Ufsp1,
Mir8116, Mospd3, ENSMUSG00000105408, Agfg2, Cnpy4, Taf6, Pdgfa, Get4, Gpr146, ENSMUSG00000095016, Zfand2a, Uncx, Mad1l1, Snx8, Chst12, Grifin, ENSMUSG00000085540, ENSMUSG00000097947, Radil, Wipi2, Tnrc18, Fbxl18, Actb, Ints15, Gm42501,
Daglb, Gm42502, Fam220a, Smim10l3, Eif2ak1, Ankrd61, Ccz1, ENSMUSG00000093856, Bri3, Zkscan5, Cdk8, Pomp, Ubl3, ENSMUSG00000087647, Gm50627, 8430423G03Rik, Gm42791, 5930430L01Rik, Uspl1, Mm2pr, Alox5ap, Medag, ENSMUSG00000097321, Gm42642, Bet1,
Peg10, Pon3, Gm20619, Gm20617, Mios, Foxp2, Lsm8, ENSMUSG00000106874, Cped1, Snd1, Mir129-1, Impdh1, Garin1b, Calu, Strip2, Rncr4, Ube2h, 1700095J07Rik, Zc3hc1, Cpa2, Cep41, Mest, ENSMUSG00000099073, Gm44296, Copg2,
ENSMUSG00000085321, Lncpint, 2210408F21Rik, Podxl, Gm43154, Chchd3, Slc35b4, Akr1b7, Cald1, Agbl3, Cnot4, Nup205, Ptn, ENSMUSG00000029837, D630045J12Rik, Ift56, Ubn2, Fmc1, Mkrn1, Gm10244, Ndufb2, Gm16272, Mrps33, Gm38294, Trbv23,
Zyx, Gm44284, Epha1, Tcaf1, Gm15550, Cntnap2, Pdia4, Zfp786, Krabd3, Gm16630, Zfp862-ps, Repin1, Gm44965, ENSMUSG00000107574, Ccdc126, Osbpl3, C530044C16Rik, ENSMUSG00000107488, Mir148a, ENSMUSG00000108236, Hnrnpa2b1, Cbx3, ENSMUSG00000085412, ENSMUSG00000098536, ENSMUSG00000099068,
Hoxa2, Hoxaas2, Gm15050, ENSMUSG00000085696, 5730596B20Rik, Gm29430, Hoxa4, Hoxa5, Hoxa6, Hoxa3, Gm28308, Hoxa7, Hoxa9, Mir196b, Hoxa10, Hoxa11, ENSMUSG00000086427, ENSMUSG00000098435, ENSMUSG00000098717, Hibadh, Creb5, ENSMUSG00000108060, ENSMUSG00000087670, Chn2, Scrn1,
Fkbp14, Plekha8, Ppm1k, Abcg2, Snca, Ccser1, ENSMUSG00000097924, Hpgds, Gm31520, E230016M11Rik, Serbp1, Igkv7-33, Igkv6-32, Igkv8-30, Igkv6-25, Igkv8-24, Igkv6-17, Igkc, Rmnd5a, Kdm3a, Immt, Gm44771, Atoh8, Usp39, Mat2a,
Particl, Retsat, Elmod3, Tmsb10, Dnah6, ENSMUSG00000107440, Gm44202, 2310069B03Rik, Gm45145, Loxl3, Dok1, Lbx2, ENSMUSG00000079511, Ccdc142, Mrpl53, ENSMUSG00000087578, Wbp1, Gm44287, Gm43890, Mob1a, Vax2, Vax2os, ENSMUSG00000098848, Nagk, Gm33024,
Dysf, Gm5878, Spr, Spr-ps1, Cct7, Pradc1, Tprkb, Nat8f1, Tgfa, A430078I02Rik, Gm28719, 1600020E01Rik, Gm44417, Gm44418, Gm5577, Rab7, Ruvbl1, Kbtbd12, Gm43999, Abtb1, Gm15612, Podxl2, Tpra1, Nup210, ENSMUSG00000107397,
Ccdc174, Gm44712, Mrps25, ENSMUSG00000045095, Lrig1, Tafa1, Arl6ip5, Frmd4b, Foxp1, ENSMUSG00000088699, Rybp, Gxylt2, ENSMUSG00000084157, Ppp4r2, ENSMUSG00000108074, Gm43950, Gm43948, ENSMUSG00000097834, ENSMUSG00000108076, Sumf1, Bhlhe40, 0610040F04Rik, Gm20387, Gm44193, Rad18,
Srgap3, Gm44081, Brpf1, Gm43935, Emc3, Fancd2, Gm43912, Cand2, Mbd4, Ift122, Plxnd1, Washc2, 9530062K07Rik, Or13a1, Depp1, Rassf4, ENSMUSG00000108038, Cxcl12, 6820426E19Rik, Hnrnpf, ENSMUSG00000042087, Rasgef1a, Ankrd26, Cacna1c, Adipor2,
Wnt5b, Kdm5a, Slc6a13, Mug1, M6pr, Aicda, Gm5112, Pex5, Lpcat3, Phb2, Emg1, Ptpn6, Grcc10, Rnu7, Lrrc23, Cdca3, Usp5, Mlf2, Zfp384, Ing4, Gm44597, Chd4, ENSMUSG00000089617, Gm28967, ENSMUSG00000030337,
Plekhg6, Ndufa9, Fgf6, Parp11, ENSMUSG00000056771, Foxm1, Rhno1, Nrip2, Gm15862, Itfg2, A2ml1, Gm44248, ENSMUSG00000107728, Mansc1, Dusp16, Cdkn1b, Lockd, Gprc5a, Gm44401, H4c16, Gm43969, Mgp, Arhgdib, Dera, ENSMUSG00000080921,
Slco1a5, Ldhb, Cmas, C2cd5, Gm31108, Etnk1, Sox5os2, Irag2, Kras, Gm15499, Bhlhe41, Tm7sf3, Bmal2, ENSMUSG00000086019, Ergic2, 4732416N19Rik, ENSMUSG00000108148, Ipo8, 2610017A05Rik, Gm44920, Tfpt, Prpf31, Leng1, Gm15929, Tsen34,
Mboat7, Rps9, Ppp6r1, Gm44878, Kmt5c, Ube2s, Isoc2b, Zfp628, Ssc5d, U2af2, Gm45133, Zfp787, Gm45841, Gm36371, Zscan18, ENSMUSG00000109594, Zfp329, Zfp110, Chmp2a, Bicra, Kptn, Inafm1, Ccdc9, Prkd2, Ptgir,
Calm3, Mir3100, Meiosin, Qpctl, Snrpd2, Opa3, Clptm1, Pvr, ENSMUSG00000090075, Zfp180, ENSMUSG00000118562, Plaur, Lypd11, Cic, Pafah1b3, Hnrnpul1, Gm8902, Rab4b, Snrpa, Actmap, Coq8b, ENSMUSG00000087371, Akt2, Fbl, ENSMUSG00000109015,
Eid2, Rps16, ENSMUSG00000077711, Zfp36, Gm44710, Gmfg, Samd4b, Pak4, Sirt2, Nfkbib, Ech1, Capn12, Actn4, Ggn, Yif1b, 2200002D01Rik, Spint2, Ppp1r14a, Zfp568, Zfp14, Zfp260, Zfp146, Gm5113, Capns1, Gm26810,
ENSMUSG00000109049, Arhgap33, Proser3, Mir9769, Kmt2b, Mir3569, Upk1a, Tmem147, Tmem147os, Gm10640, Pdcd2l, ENSMUSG00000108737, Garre1, Lsm14a, ENSMUSG00000108732, Kctd15, Gm12781, Cep89, Faap24, Ankrd27, Rgs9bp, Pdcd5, ENSMUSG00000108711, Zfp536, Uri1,
Gm30684, Ccne1, Plekhf1, Pop4, Gm28453, Zfp619, AI987944, Gm17102, 2610021A01Rik, Zfp141, Zfp976, Zfp975, Zfp715, Siglecg, Gm44814, Klk15, Syt3, Emc10, Garin5a, 2310016G11Rik, Akt1s1, Tbc1d17, Mir707, Gm15545, Prmt1,
Rcn3, Gm45669, Rps11, Rpl13a, Tead2, Hrc, 0610005C13Rik, Odad1, Gm45442, Gm45486, Gtf2h1, Hps5, LOC102637012, Gm2788, Slc6a5, Slc17a6, Gas2, Cyfip1, Nipa2, ENSMUSG00000087178, Herc2, Gm34121, Gabrg3, Gm9962, Atp10a,
Mkrn3, Klf13, Tjp1, ENSMUSG00000068480, Gm45213, Mef2a, Lrrc28, Synm, Gm45102, Gm39027, ENSMUSG00000086628, Gm38584, Gm44946, Nr2f2, Gm36633, 1700011C11Rik, 4930429H19Rik, Gm44686, Fam174b, ENSMUSG00000091890, Gm7580, Sv2b, 1500012K07Rik, AU020206, Aen,
Gm45168, Ticrr, Zfp710, Gm44949, Unc45a, Gm15544, Gm15880, Zscan2, Wdr73, 2900076A07Rik, Whamm, Tm6sf1, Gm32850, Gm45056, Adamtsl3, Gm44916, ENSMUSG00000108861, Tlnrd1, Cemip, Ctxnd1, Ctsc, Me3, ENSMUSG00000092071, Crebzf, Gm45159,
Gm45161, ENSMUSG00000109037, Pcf11, Ddias, Prcp, ENSMUSG00000108532, Tenm4, Gm15413, Clns1a, Rsf1os2, Tsku, ENSMUSG00000108764, Lrrc32, Thap12, ENSMUSG00000086477, Wnt11, Uvrag, Gm45185, Dgat2, Arrb1, Neu3, Pgm2l1, Gm34821, Ucp2, Mrpl48,
Rab6a, Fam168a, Arhgef17, Anapc15, Art5, Or52d1, Trim12c, Fhip1b, Gm45885, Smpd1, Olfml1, Gm44773, Eif3f, Lmo1, ENSMUSG00000106046, Rps4l-ps, Sox6, Rps13, Gm44777, Syt17, Vps35l, ENSMUSG00000108979, Abca15, Igsf6, 1700025J12Rik,
4933432K03Rik, Dctn5, Palb2, Plk1, ENSMUSG00000086942, Gm45847, Gm45846, Kdm8, Spns1, Sh2b1, Tufm, Eif3c, Sgf29, 2510046G10Rik, Mapk3, Pagr1a, Pagr1b, Maz, Cd2bp2, Mylpf, Tbc1d10b, Sephs2, Gm44729, Zfp768, Zfp747l1,
Zfp764l1, Zfp764, Zfp689, B130055M24Rik, Prr14, Fbrs, Bckdk, Kat8, Zfp696, Gm45121, Sec23ip, Gm44672, Wdr11, Fgfr2, Tacc2, 2310057M21Rik, Acadsb, Ikzf5, Bub3, Oat, Lhpp, Zranb1, ENSMUSG00000110282, ENSMUSG00000110026, Gm45671,
Edrf1, Dhx32, Fank1, Adam12, D7Ertd443e, Gm6249, Ebf3, Tcerg1l, Bnip3, Pwwp2b, Msx3, Caly, Echs1, Or12j3, Zfp941, Bet1l, Ric8a, Gm45785, Sirt3, Psmd13, Cox8b, Rassf7, Mir210, Cdhr5, Sct,
Gatd1, Tspan4, Polr2l, Tollip, Brsk2, ENSMUSG00000109936, Lsp1, Prr33, Tspan32os, Gm38095, Gm44732, Nadsyn1, Dhcr7, Ppfia1, Fgf3, Insr, Pnpla6, Xab2, Pet100, Trappc5, Gm45231, Gm7461, Gm6410, Shcbp1, ENSMUSG00000109056,
Gm45076, Gm2448, Gm45074, ENSMUSG00000109432, Gm32540, Irs2, Rab20, ENSMUSG00000096957, Cars2, Ing1, Ankrd10, Mir7238, Gm45592, Tubgcp3, 4931415C17Rik, Mcf2l, Mir9768, Cul4a, Pcid2, Lamp1, Gm7669, Defb12, Gm10060, 6820431F20Rik, 2610005L07Rik,
Nek3, Ckap2, Vps36, Smim19, Slc20a2, Gm15346, Plat, Ap3m2, ENSMUSG00000054822, ENSMUSG00000109793, Ank1, Tcim, Gm39147, ENSMUSG00000110110, Gm45237, Ash2l, Thap1, Gm45580, ENSMUSG00000110351, Gm45647, ENSMUSG00000109603, Plpbp, ENSMUSG00000091154, Adgra2, Brf2,
Chrna6, Rnf122, Tti2, Snord13, Mak16, Nrg1, Gm3985, Wrn, Purg, Saraf, Gm45349, Dusp4, Cldn23, Prag1, Gm38414, ENSMUSG00000109932, Zdhhc2, Pcm1, Frg1, Fat1, ENSMUSG00000110409, Mtnr1a, Sorbs2, Pdlim3, Ufsp2,
Cfap96, Lrp2bp, Ankrd37, Snx25, Gm15634, Cenpu, Stox2, Cdkn2aip, Dctd, Hpgd, Hmgb2, Gm45360, Galnt7, Gm45644, Gm15882, BC030500, Galntl6, Gm45651, Cbr4, 4930512H18Rik, Apela, Gm45886, Tma16, Npy1r, Ints10,
Zfp868, Zfp964, Gmip, Pbx4, Nr2c2ap, Slc25a42, Armc6, Sugp2, Klhl26, Kxd1, Ell, Ssbp4, Pgpep1, Lsm4, Jund, Ifi30, ENSMUSG00000110575, Pik3r2, ENSMUSG00000100691, Arrdc2, Rpl18a, Ankle1, Colgalt1, B3gnt3, Fcho1,
Zfp617, Rab8a, Gm16091, Cherp, Tom1, Gm45822, Mcm5, ENSMUSG00000097882, Prmt9, Slc10a7, Rbmxl1, Zfp827, Mmaa, ENSMUSG00000097174, Anapc10, Abce1, Gm45431, Gypa, Gab1, ENSMUSG00000109587, Elmod2, Tecr, Ptger1, Ddx39a, Adgrl1,
Rfx1, C330011M18Rik, Gm26887, Zswim4, Ier2, Rad23a, Gcdh, Mast1, Tnpo2, Wdr83, Wdr83os, N4bp1, ENSMUSG00000098434, Gm10637, Gm27169, Tent4b, Sall1, Gm35850, ENSMUSG00000105321, Chd9, Gm45640, Gm45643, Aktip, Rpgrip1l, Fto,
Gm45427, ENSMUSG00000090778, Gm45335, Irx6, Gnao1, Gm30606, Nudt21, Ogfod1, Bbs2, Mt3, ENSMUSG00000110524, Gm15889, Herpud1, Gm15890, Psme3ip1, Rspry1, Cx3cl1, Ciapin1, Coq9, Polr2c, Katnb1, Got2, Gm45258, 1600027J07Rik, Cklf,
Nae1, Ca7, Pdp2, Ciao2b, Phaf1, B3gnt9, Tppp3, Ripor1, Enkd1, 4933405L10Rik, Tsnaxip1, Ranbp10, Nfatc3, Pla2g15, Pdf, Gm38318, Ist1, Pdpr, Rfwd3, Wdr59, Znrf1, Gabarapl2, Adat1, 4933408N05Rik, Gm16118,
Maf, Cmc2, Cenpn, Gcsh, Sdr42e1, Mbtps1, Crispld2, Gm28324, ENSMUSG00000097097, Gm26784, Map1lc3b, ENSMUSG00000064642, ENSMUSG00000097812, Slc7a5, ENSMUSG00000074052, Trappc2l, Galns, Mir6396, Cbfa2t3, ENSMUSG00000110523, Ankrd11, Mir7080, Drc4, Nup133, Gm45890,
2310022B05Rik, Trim67, Sprtn, Exoc8, Sipa1l2, Ntpcr, Map3k21, Gm31718, Gm45746, Alkbh8, Cwf19l2, Kbtbd3, Aasdhppt, Dcun1d5, Dync2h1, Mmp27, Mir5618, Birc2, Gm32014, Cntn5, ENSMUSG00000109590, ENSMUSG00000111212, Gm47559, Hephl1, Cep295,
ENSMUSG00000111508, Gm5119, Fat3, Zfp558, Zfp317, Zfp560, ENSMUSG00000110910, Fbxl12os, Gm48069, Pin1, Ppan, Dnmt1, S1pr2, Icam4, Fdx2, Gm49373, ENSMUSG00000086016, Tyk2, Pde4a, Kri1, Slc44a2, Gm39302, Ilf3, ENSMUSG00000110915, Dnm2,
Tmed1, Smarca4, Swsap1, Ecsit, Elof1, ENSMUSG00000111856, Anln, Bbs9, Dpy19l2, Glb1l2, Gm8106, Gm47677, Snx19, ENSMUSG00000111109, Adamts15, Zbtb44, ENSMUSG00000111673, Aplp2, Gm31408, Barx2, Gm39317, Gm27163, Ets1, Gm27240, Dcps,
Tirap, Cdon, Gm25630, Hyls1, Pate2, Chek1, Pknox2, Gm48717, Tmem218, Gm10177, Robo3, AW551984, Gramd1b, Sc5d, ENSMUSG00000076355, Grik4, ENSMUSG00000111133, Pou2f3, Gm36799, ENSMUSG00000111283, Rnf26, Gm26737, Gm49380, Dpagt1, Slc37a4,
Rps25, Trappc4, Upk2, ENSMUSG00000060380, Gm47204, Gm47205, Bcl9l, Ddx6, Atp5mg, ENSMUSG00000111082, Mpzl2, 4931429L15Rik, Gm31816, Gm47198, Rexo2, ENSMUSG00000110916, Dlat, Dixdc1, Cryab, Hspb2, Fdxacb1, Cfap68, Alg9, 2010007H06Rik, Pou2af3,
Fdx1, Rdx, Ddx10, Mir130c, 4930550C14Rik, Slc35f2, Elmod1, Acsbg1, ENSMUSG00000110867, Ireb2, Nrg4, Hmg20a, Peak1, Gm26868, Ptpn9, Neil1, Commd4, Mpi, Scamp2, Csk, Ubl7, Stra6, Stoml1, Celf6, Pkm,
Myo9a, Senp8, Thsd4, Gm17853, ENSMUSG00000111180, Rplp1, Kif23, Anp32a, Cln6, Calml4, Map2k5, Gm2553, Gm36033, ENSMUSG00000093759, Rpl4, Zwilch, Hacd3, Spg21, Pif1, Zfp609, Csnk1g1, Trip4, Rab8b, Rps27l, Vps13c,
Gm28195, Rora, Anxa2, Gcnt3, Fam81a, Aqp9, Gm32511, Polr2m, Gm6018, Tcf12, Nedd4, Ccpg1, Pierce2, Rab27a, Myo5a, Gnb5, ENSMUSG00000111348, Mapk6, 4933433G15Rik, Leo1, Elovl5, ENSMUSG00000065037, C920006O11Rik, Eef1a1, Gm47430,
Slc17a5, ENSMUSG00000086608, Col12a1, Myo6, D430036J16Rik, Irak1bp1, Sh3bgrl2, Gm37484, Ripply2, Syncrip, Snhg5, Zfp949, 4930524O08Rik, Zic4, Gm29139, Gm5370, Mir7656, Gm37805, Gm28085, Tfdp2, Atp1b3, ENSMUSG00000101615, Pxylp1, ENSMUSG00000101209, Spsb4,
Nmnat3, Mras, Dzip1l, Stag1, Pccb, Msl2, Ppp2r3a, Gm28979, Acp3, Aste1, Nek11, Wdr82, Alas1, Gm33564, Poc1a, Dusp7, Parp3, Rrp9, Iqcf6, Dcaf1, Rassf1, Sema3b, Rbm6, Gm23856, Mst1r,
Amigo3, ENSMUSG00000103658, Rhoa, Tcta, Gpx1, Gm37401, Usp19, Qars1, Qrich1, Ndufaf3, ENSMUSG00000103103, Dalrd3, Wdr6, Ip6k2, Gm23034, Gm37714, ENSMUSG00000103785, Celsr3, Gm7628, Nme6, ENSMUSG00000070282, Mir6236, Elp6, Nradd, Ccdc12,
Gm42470, Gm35715, Pth1r, Als2cl, Tmie, Rp31-ps19, Stac, Arpp21, 2900079G21Rik, Gm39436, Pdcd6ip, Clasp2, Cnot10, Gpd1l, ENSMUSG00000098127, Gadl1, Tgfbr2, Gm31410, Gm45897, Mir26a-1, Vill, Plcd1, Dlec1, Exog, 4930516B21Rik,
Scn5a, Rpl14, Ctnnb1, Trak1, ENSMUSG00000110751, Gm47121, Gm26797, Abhd5, 1110059G10Rik, Kif15, Tmem158, Sacm1l, Ccr9, Slc6a20a, Gm17200, Fyco1, Ppp2r3d, Clcn5, 2010204K13Rik, Wdr45, Gm45208, Praf2, Slc35a2, Pqbp1, Timm17b,
Wdr13, Rbm3, Rbm3os, Tbc1d25, Rpgr, Atp6ap2, Usp9x, Fundc1, Kdm6a, Slc9a7, Ndufb11, Rbm10, Cdk16, Elk1, Wdr44, Gm14549, Steep1, Upf3b, Nkap, Rhox6, Mcts1, Gm7190, Slc25a14, Arhgap36, Igsf1,
Adgrg4, Rbmx, Zic3, Atp11c, Eola1, F8a, Srpk3, L1cam, Hcfc1, Flna, Gdi1, ENSMUSG00000015290, Slc10a3, ENSMUSG00000080822, Mpp1, Prkx, Tmem47, Tab3, Fam90a1b, Apoo, Spin4, Amer1, Heph, Hsf3, Yipf6,
Igbp1, Nono, ENSMUSG00000083897, Rtl5, Cited1, Gm14858, Jpx, ENSMUSG00000099189, Rlim, Atrx, Cysltr1, Gpr174, Chmp1b2, Tent5d, ENSMUSG00000083210, Hdx, Mir361, Armcx2, Tceal8, Tceal9, Morf4l2, BC065397, Zcchc18, Slc25a53, Pwwp3b,
Tsc22d3, Kcne5, Tmem164, Capn6, ENSMUSG00000105967, Lhfpl1, Lrch2, Tro, Ribc1, Smc1a, Kantr, Kctd12b, Gm15202, Nhs, Rbbp7, Siah1b, Piga, Gemin8, Gpm6b, Msl3

Transcription factor: Hoxd11 (homeobox D11)
